Organism: Rattus norvegicus
Source: Gene Ontology annotations
Aspect: biological process
Evidence codes: ISO sequence orthology

Genes annotated directly (4):
- Hmgb3 (high mobility group box 3): acts upstream of or within, ISO
- Flt3 (Fms related receptor tyrosine kinase 3): acts upstream of or within, ISO
- Sfrp1 (secreted frizzled-related protein 1): involved in, ISO
- Id2 (inhibitor of DNA binding 2): acts upstream of or within, ISO

GO term: negative regulation of B cell differentiation
Any process that stops, prevents, or reduces the frequency, rate or extent of B cell differentiation.
Identifier: GO:0045578
Synonyms: down regulation of B cell differentiation; down-regulation of B cell differentiation; downregulation of B cell differentiation; negative regulation of B lymphocyte differentiation; negative regulation of B-cell differentiation; negative regulation of B-lymphocyte differentiation
Parent terms: is a regulation of B cell differentiation; is a negative regulation of lymphocyte differentiation; is a negative regulation of B cell activation
Regulates: negatively regulates B cell differentiation
